Organism: Homo sapiens
Source: Harmonizome dataset GeneRIF Biological Term Annotations
Set type: biological term
Association: gene-biological term associations from literature-supported statements describing functions of genes
Measurement: association by literature curation

Genes (58):
ABCB1, ACE, ADCYAP1, AHSG, ALDH2, AQP4, AREG, ATP1A2, AVP, BDNF, CACNA1A, CALCA, CAMP, CHI3L1, CRP, CYP2C9, DEFA1, DEFB1, DEFB4A, EGF, EVI5, F12, FASLG, G6PD, GCK,
GZMB, HRH3, ICAM1, IL10, IL12A, IL3, IL6, IL7R, ITGAL, ITGB2, KCNJ18, LEP, MEFV, MMP3, MMP9, MOG, MTCH1, MTHFR, MVK, PRKAA1, PRNP, PRRT2, S100B, SCN9A, SERPING1,
SHH, SLC6A4, SPP1, TLR2, TLR4, TNFRSF1A, VIP, VWF

Gene list: attacks
